GO term: cytosol to ERGIC protein transport
Species: Macaca mulatta
Database: Gene Ontology annotations
Description: The directed movement of proteins from the cystosol to the endoplasmic reticulum-Golgi intermediate compartment (ERGIC).
Identifier: GO:0106273
Parent terms: is a protein transport
Aspect: biological process
Evidence codes: IEA electronic annotation

Genes annotated directly (1):
- TMED10 (transmembrane p24 trafficking protein 10): involved in, IEA
